# PMC10324218-13048 2023 1209 MOESM1 ESM.xlsx-GH Vs C DEGs-up-Gene Name

Organism: Homo sapiens
Source: Enrichr library Rummagene signatures
Set type: gene sets mined from supplementary tables of open-access papers
Resource: https://rummagene.com/

Labelled up (241):
A2M, ACKR3, ACOD1, ACVR1B, ADAM11, ADAM19, ADAMTS15, ADAMTS19, ADAMTS9, ADGRD1, AEN, AFMID, AFP, AJAP1, ALDH1A1, ALPL, ANKRD33B, ARSJ, ARSK, ASB18, ASPN, ASZ1, ATP1B3, BEND4, CA12,
CA2, CACNG5, CADM2, CALCRL, CCL2, CCL20, CCL8, CCR7, CD274, CD28, CD34, CD40, CD53, CDA, CDCP1, CDK7, CDV3, CLEC1B, CLEC4D, CLEC4G, CLEC9A, CLHC1, CNTN3, CNTN4, COL3A1,
COL5A2, CORO2B, CRISP2, CRISPLD2, CRLF2, CRYM, CSF1, CSF2, CSF2RB, CSF3, CSMD3, CSRP3, CTLA4, CXCL1, CXCL2, CXCL3, CXCL5, CXCL6, CYP26B1, CYP27B1, CYP7B1, DEPP1, DIO2, DLGAP1, DPP10,
DSP, EDN1, EFHB, ENOX1, ENPEP, EPB41L3, EPDR1, EPHA5, EREG, ERRFI1, ETS1, ETS2, FAM163A, FAP, FCGR1A, FCGR1BP, FGL1, FKBP5, FOXP3, FRMD4A, GADD45A, GCG, GDAP1L1, GOLT1A, HHATL,
HPGD, ICAM1, IDO1, IER3, IL12B, IL17F, IL18RAP, IL19, IL1A, IL1B, IL1R1, IL1RN, IL2RA, IL33, IL6, INSL3, ITGAX, KCNK3, KCNMA1, KCTD12, KLF5, KLHL29, KLHL40, KNG1, KRT8,
KYNU, LAMC3, LCP2, LIF, LIPG, LOXL4, LPAR3, LPL, LRRC43, LVRN, LYVE1, MEFV, MGP, MINAR2, MOCOS, MSX1, MT-CO1, NETO1, NFATC1, NFKBIZ, NGFR, NLRC5, NLRP12, NLRP3, NRROS,
NTN1, NTNG2, OLFM1, OLFM2, OLR1, OSMR, OVGP1, PADI2, PARM1, PCOLCE2, PCSK2, PDK4, PECAM1, PELI2, PFKFB3, PIK3R5, PITX1, PKDREJ, PLA2G1B, PLAUR, PLEKHO1, PLOD2, PLSCR1, PLSCR4, PPP1R3C,
PRKCB, PROM1, PTGER2, PTGS2, PTPRE, PTX3, PXDN, RAB20, RBM47, RGS16, RHOBTB3, ROBO4, RYR2, S100A9, SACK1H, SAMSN1, SBNO2, SCFD2, SCIN, SDC4, SDS, SELE, SERPINA1, SERPINB9, SERPINE1,
SLC11A1, SLC43A3, SLC46A2, SLC6A16, SLC7A8, SLCO4A1, SLPI, SOCS3, SOD2, SPSB1, ST14, STAB2, STARD13, STEAP4, SULF1, SYN1, TEAD4, TEK, TGM2, THBD, THBS1, TLE3, TLR2, TMEM117, TNC,
TNF, TNFAIP3, TNFSF8, TNIP3, TRAF3IP2, TRHDE, TRIB1, TRIM50, TRPA1, UNC5C, VASH1, VDR, VGLL3, VNN1, WDR72, XDH

Study: PMC10324218
